RNA polymerase II transcription repressor complex
Caenorhabditis elegans, Gene Ontology annotations

A protein complex, located in the nucleus, that possesses activity that prevents or downregulates transcription from a RNA polymerase II promoter.

Identifier: GO:0090571
Parent terms: is a transcription repressor complex; is a nuclear protein-containing complex
Child terms with annotated genes: negative cofactor 2 complex (2); DRM complex (8)
Aspect: cellular component
Evidence codes: IDA direct assay

Genes annotated directly (2):
- let-418 (Protein let-418): part of, IDA PMID:17466968
- lin-1 (ETS domain-containing protein): part of, IDA PMID:17466968

Further genes annotated to more specific terms (10):
lin-53, lin-52, dpl-1, dro-1, efl-1, drap-1, lin-54, lin-9, lin-37, lin-35
